Gene set: Infectious Disease R-HSA-5663205
Species: Homo sapiens
Database: Enrichr library Reactome 2022
Set type: genes taking part in a curated pathway
Resource: https://reactome.org/download-data

Genes (961):
AAAS, ABI1, ABI2, ABL1, ACE2, ACTG1, ACTR2, ACTR3, ADAM17, ADCY1, ADCY2, ADCY4, ADCY5, ADCY6, ADCY7, ADCY8, ADCY9, ADCYAP1, ADCYAP1R1, ADM, ADM2, ADORA2A, ADORA2B, ADRB1, ADRB2,
ADRB3, AGRN, AHCYL1, AKT1, AKT2, AKT3, ANTXR1, ANTXR2, AP1B1, AP1G1, AP1M1, AP1M2, AP1S1, AP1S2, AP1S3, AP2A1, AP2A2, AP2B1, AP2M1, AP2S1, APOBEC3G, ARID4A, ARID4B, ARPC1A, ARPC1B,
ARPC2, ARPC3, ARPC4-TTLL3, ARPC5, ATG14, ATP1A2, ATP1A3, ATP1A4, ATP1B1, ATP1B2, ATP1B3, ATP6V1H, AVPR2, B2M, BAIAP2, BANF1, BECN1, BLNK, BLOC1S6, BRD4, BRK1, BRMS1L, BTK, BTRC, C1QTNF1,
C3, C3AR1, CALCA, CALCB, CALCR, CALCRL, CALM1, CALR, CANX, CASP1, CAV1, CBL, CBLL1, CBX1, CCNH, CCNK, CCNT1, CCNT2, CCR5, CD163, CD247, CD28, CD4, CD46, CD79A,
CD79B, CD8B, CD9, CDC42, CDK7, CDK9, CEBPD, CHD3, CHD4, CHGA, CHMP1A, CHMP2A, CHMP2B, CHMP4B, CHMP4C, CHMP5, CHMP6, CHMP7, CHUK, CHURC1-FNTB, CLTA, CLTC, CNBP, COMT, CORO1A,
CPAMD8, CPSF4, CRB3, CRBN, CREB1, CREBBP, CRH, CRHR1, CRHR2, CRK, CSNK1A1, CTDP1, CTNNB1, CTSG, CTSL, CUL3, CUL5, CXCR4, CYBA, CYFIP1, CYFIP2, CYSLTR1, CYSLTR2, DAD1, DAXX,
DDOST, DDX20, DDX5, DNAJC3, DOCK1, DOCK2, DPEP1, DPEP2, DPEP3, DRD1, DRD5, DUSP16, DUT, DVL2, DVL3, DYNC1H1, DYNC1I1, DYNC1I2, DYNC1LI1, DYNC1LI2, DYNLL1, DYNLL2, EDEM2, EED, EEF2,
EGFR, EIF2AK2, ELL, ELMO1, ELMO2, ELOA, ELOA2, ELOB, ELOC, ENO1, ENTPD1, ENTPD5, EPS15, ERCC2, ERCC3, EZH2, FAU, FCGR1A, FCGR2A, FEN1, FGR, FKBP1A, FKBP4, FNTA, FSHB,
FSHR, FURIN, FUT8, FXYD1, FXYD2, FXYD3, FXYD4, FXYD6-FXYD2, FXYD7, FYN, FZD7, FZR1, G3BP1, G3BP2, GALNT1, GANAB, GATAD2A, GATAD2B, GCG, GEMIN2, GEMIN4, GEMIN5, GEMIN6, GEMIN7, GEMIN8,
GGT1, GGT5, GHRH, GHRHR, GIPR, GJA1, GLP1R, GLP2R, GNAI1, GNAI2, GNAI3, GNAS, GNAT3, GNAZ, GNB1, GNB2, GNB3, GNB4, GNB5, GNG10, GNG11, GNG12, GNG13, GNG2, GNG3,
GNG4, GNG5, GNG7, GNG8, GNGT1, GNGT2, GNL3, GOLGA7, GPBAR1, GPC1, GPC2, GPC3, GPC4, GPC5, GPC6, GPHA2, GPHB5, GPR15, GPR150, GPR176, GPR20, GPR25, GPR27, GPR32, GPR39,
GPR45, GPR83, GPR84, GPS2, GRB2, GRSF1, GSDMD, GSK3A, GSK3B, GTF2A1, GTF2A2, GTF2B, GTF2E1, GTF2E2, GTF2F1, GTF2F2, GTF2H1, GTF2H2, GTF2H3, GTF2H4, GTF2H5, GUCY2C, H2AC1, H2AC11, H2AC12,
H2AC14, H2AC19, H2AC20, H2AC21, H2AC25, H2AC4, H2AC6, H2AC7, H2BC1, H2BC11, H2BC12, H2BC13, H2BC14, H2BC15, H2BC17, H2BC18, H2BC21, H2BC26, H2BC3, H2BC4, H2BC5, H2BC9, H3C13, H3C7, H4C15,
HAVCR1, HBEGF, HCK, HDAC1, HDAC2, HDAC3, HGS, HLA-A, HLA-B, HLA-C, HLA-E, HLA-F, HLA-G, HMG20B, HMGA1, HMOX1, HNRNPK, HOXC13, HRH2, HSD17B4, HSP90AA1, HSP90AB1, HSPA1A, HSPG2, HTR4,
HTR6, HTR7, IAPP, IFIH1, IFNA1, IFNA10, IFNA14, IFNA16, IFNA17, IFNA2, IFNA21, IFNA4, IFNA5, IFNA6, IFNA7, IFNA8, IFNAR1, IFNAR2, IFNB1, IFNGR1, IFNGR2, IGLL5, IKBKB, IKBKE, IKBKG,
IL10, IL17F, IL17RA, IL17RC, IL18, IL1A, IL1B, IL1R1, IL6, IL6R, IMPDH2, INSL3, IPO5, IRAK1, IRAK2, IRF3, IRF7, IRS1, ISCU, ISG15, ITGA4, ITGB1, ITPR1, ITPR2, ITPR3,
JAK1, JAK2, JAK3, JUN, KCNH8, KDM1A, KEAP1, KPNA1, KPNA2, KPNA3, KPNA4, KPNA5, KPNA7, KPNB1, LARP1, LCK, LHB, LHCGR, LIG4, LOC124904439, LOC124905743, LRIG1, LTF, LYN, MAGT1,
MAN1B1, MAN2A1, MAP1LC3B, MAP2K1, MAP2K2, MAP2K3, MAP2K4, MAP2K6, MAP2K7, MAP3K7, MAPK1, MAPK14, MAPK3, MAPK8, MASP1, MASP2, MAVS, MBL2, MC1R, MC2R, MC3R, MC4R, MC5R, MEFV, MGAT4A,
MGAT4B, MGAT4C, MGAT5, MNAT1, MOGAT1, MOGAT2, MOGS, MRC1, MRPL13, MTA1, MTA2, MTA3, MVB12A, MVB12B, MYH2, MYH9, MYO10, MYO1E, MYO5A, MYO9B, NANOS2, NCBP1, NCBP2, NCK1, NCKAP1,
NCKAP1L, NCKIPSD, NCOR1, NCOR2, NDC1, NEDD4L, NELFA, NELFB, NELFCD, NELFE, NFE2L2, NFKB1, NFKB2, NHERF4, NLRP12, NLRP3, NMT1, NMT2, NOD1, NOD2, NOX1, NOXA1, NOXO1, NPM1, NPS,
NPSR1, NR3C1, NRP1, NT5E, NUP107, NUP133, NUP153, NUP155, NUP160, NUP188, NUP205, NUP210, NUP214, NUP35, NUP37, NUP42, NUP43, NUP50, NUP54, NUP58, NUP62, NUP85, NUP88, NUP93, NUP98,
P2RX4, P2RX7, PABPN1, PACS1, PALS1, PARP1, PARP10, PARP14, PARP16, PARP4, PARP6, PARP8, PARP9, PATJ, PBRM1, PCSK1, PCSK2, PDCD1, PDCD6IP, PDPK1, PGK1, PHF21A, PIK3C3, PIK3R4, PKN2,
PLCG1, PLCG2, PLK2, PML, POLR2A, POLR2B, POLR2C, POLR2D, POLR2E, POLR2F, POLR2G, POLR2H, POLR2I, POLR2J, POLR2K, POLR2L, POM121, POM121C, POMC, POTEF, PPAN-P2RY11, PPIA, PRKACB, PRKACG, PRKAR1A,
PRKAR1B, PRKAR2A, PRKAR2B, PRKCA, PRKCSH, PRKX, PRMT1, PSIP1, PSMA1, PSMA2, PSMA3, PSMA4, PSMA5, PSMA6, PSMA7, PSMA8, PSMB1, PSMB10, PSMB11, PSMB2, PSMB3, PSMB4, PSMB5, PSMB6, PSMB7,
PSMB8, PSMB9, PSMC1, PSMC2, PSMC3, PSMC4, PSMC5, PSMC6, PSMD10, PSMD11, PSMD12, PSMD13, PSMD14, PSMD2, PSMD3, PSMD4, PSMD5, PSMD6, PSMD7, PSMD8, PSMD9, PSME1, PSME2, PSME3, PSME4,
PSMF1, PSTPIP1, PTGDR, PTGER2, PTGER4, PTGES3, PTGIR, PTH1R, PTH2, PTH2R, PTHLH, PTK2, PTPN11, PTPN6, PTRH2, PYCARD, RAB5A, RAB7A, RAMP1, RAMP2, RAMP3, RAN, RANBP1, RANBP2, RANGAP1,
RB1, RBBP4, RBBP7, RBX1, RCC1, RCOR1, RELA, REST, REXO2, RHBDF2, RIGI, RIPK1, RIPK2, RLN2, RLN3, RNASE1, RNASE7, RNF103-CHMP3, RNF135, RNF213, RNGTT, RNMT, ROCK1, ROCK2, RPL10A,
RPL10L, RPL11, RPL12, RPL13A, RPL14, RPL15, RPL18, RPL18A, RPL19, RPL21, RPL22, RPL22L1, RPL23, RPL23A, RPL26, RPL26L1, RPL27, RPL27A, RPL28, RPL29, RPL3, RPL30, RPL31, RPL32, RPL34,
RPL35, RPL35A, RPL36, RPL36A, RPL36AL, RPL37, RPL37A, RPL38, RPL39, RPL39L, RPL3L, RPL4, RPL41, RPL5, RPL6, RPL7, RPL7A, RPL8, RPL9, RPLP0, RPLP1, RPLP2, RPN1, RPN2, RPS10,
RPS11, RPS12, RPS13, RPS14, RPS15, RPS15A, RPS16, RPS17, RPS19, RPS2, RPS20, RPS21, RPS23, RPS24, RPS25, RPS27, RPS27A, RPS27L, RPS28, RPS29, RPS3, RPS3A, RPS4X, RPS4Y1, RPS4Y2,
RPS5, RPS6, RPS7, RPS8, RPS9, RPSA, RRM1, RSL24D1, RXFP1, RXFP2, S1PR1, SAP18, SAP30, SAP30L, SAR1B, SCT, SCTR, SDC1, SDC2, SDC3, SDC4, SEC13, SEC23A, SEC24A, SEC24B,
SEC24C, SEC24D, SEH1L, SEM1, SFTPD, SGIP1, SH3GL1, SH3GL2, SH3GL3, SH3KBP1, SIGMAR1, SIKE1, SKP1, SLC25A4, SLC25A5, SLC25A6, SMN1, SNAP25, SNF8, SNRPB, SNRPD2, SNRPD3, SNRPE, SNRPF, SNRPG,
SOS1, SRC, SRPK1, SRPK2, SSRP1, ST3GAL1, ST3GAL2, ST3GAL3, ST3GAL4, ST6GAL1, ST6GALNAC2, ST6GALNAC3, ST6GALNAC4, STAM, STAM2, STAT1, STAT2, STING1, STT3A, STX1A, STX1B, SUDS3, SUGT1, SUMO1, SUPT16H,
SUPT4H1, SUPT5H, SUZ12, SV2A, SV2B, SV2C, SYK, SYT1, SYT2, TAAR1, TAAR5, TAAR6, TAAR8, TAAR9, TAB1, TAB2, TAB3, TAF1, TAF10, TAF11, TAF12, TAF13, TAF15, TAF1L, TAF2,
TAF3, TAF4, TAF5, TAF6, TAF7, TAF7L, TAF9, TAF9B, TARBP1, TARP, TBK1, TBL1X, TBL1XR1, TBP, TCEA1, TGFB1, TJP1, TKFC, TLR1, TLR2, TLR7, TLR8, TLR9, TMPRSS2, TOMM70,
TPR, TRAF3, TRAF6, TRIM25, TRIM27, TRIM28, TRIM4, TRMU, TSG101, TSHB, TSHR, TUBB, TUFM, TUSC3, TXN2, TXNIP, TXNRD1, TYK2, UBA52, UBAP1, UBB, UBC, UBE2I, UBE2N, UBE2V1,
UCN3, USH2A, UVRAG, VAMP1, VAMP2, VAV1, VAV2, VAV3, VCP, VEGFA, VHL, VIPR1, VIPR2, VPS11, VPS16, VPS18, VPS25, VPS28, VPS33A, VPS33B, VPS36, VPS37A, VPS37B, VPS37C, VPS37D,
VPS39, VPS41, VPS45, VPS4A, VPS4B, VTA1, WAS, WASF1, WASF2, WASF3, WASL, WIPF1, WIPF2, WIPF3, WNT5A, XK, XPO1, XRCC4, XRCC5, XRCC6, YES1, YWHAB, YWHAE, YWHAG, YWHAH,
YWHAQ, YWHAZ, ZBP1, ZCRB1, ZDHHC11, ZDHHC2, ZDHHC20, ZDHHC3, ZDHHC5, ZDHHC8, ZDHHC9
